# FOXK1 (forkhead box K1) (part 1 of 2)

Organism: Homo sapiens
Source: TFLink, small- and large-scale evidence

Targets (4069):
AAMDC, AAMP, AARS1, AARSD1, AASDH, AASDHPPT, ABCA7, ABCB9, ABCC10, ABCC4, ABCE1, ABCF1, ABCG1, ABHD16A, ABHD18, ABHD5, ABLIM1, ABR, ABRAXAS2, ABT1, ABTB1, ACACA, ACAD10, ACAD8, ACADSB,
ACADVL, ACAP1, ACAP3, ACBD6, ACHE, ACIN1, ACLY, ACO2, ACOT8, ACOX3, ACSF2, ACSF3, ACSL4, ACTB, ACTMAP, ACTR1A, ACTR3C, ACTR6, ACVR1, ACVR2B, ACY1, ADAM15, ADAM22, ADAMTS10, ADAMTS17,
ADAMTS6, ADAMTSL1, ADAMTSL5, ADAP2, ADAR, ADARB1, ADAT2, ADCK5, ADD3, ADGRB2, ADGRL1, ADHFE1, ADK, ADNP, ADO, ADPGK, ADPRM, ADPRS, ADRM1, ADSL, AEN, AFF1, AFF4, AFG2A, AFG2B,
AFG3L2, AFMID, AGAP1, AGBL5, AGGF1, AGO1, AGO4, AGPAT1, AGPAT3, AGPAT4, AGTPBP1, AHRR, AHSA1, AIDA, AIFM1, AIMP2, AIP, AIRIM, AJAP1, AK2, AK4, AK6, AK9, AKAP1, AKAP10,
AKAP11, AKAP9, AKIRIN2, AKR1A1, AKR7L, AKT1S1, AKT2, AKT3, AKTIP, ALDH16A1, ALDH1A2, ALDH3A1, ALDH6A1, ALDOA, ALG1, ALG10, ALG10B, ALG3, ALG8, ALKBH1, ALKBH8, ALOXE3, AMACR, AMBRA1, AMDHD2,
AMER1, AMIGO2, AMMECR1L, AMPD2, ANAPC10, ANAPC15, ANAPC2, ANAPC5, ANAPC7, ANG, ANGEL1, ANGPTL4, ANK3, ANKHD1, ANKHD1-EIF4EBP3, ANKLE2, ANKMY1, ANKMY2, ANKRA2, ANKRD11, ANKRD13C, ANKRD16, ANKRD17, ANKRD23, ANKRD24,
ANKRD26, ANKRD29, ANKRD36B, ANKRD37, ANKRD39, ANKRD40, ANKRD42, ANKRD49, ANKRD62, ANKRD9, ANKS1A, ANKZF1, ANP32E, AOX1, AP1G1, AP1M1, AP2A1, AP2B1, AP2S1, AP3B1, AP3D1, AP3M2, AP3S2, AP4M1, AP5Z1,
APAF1, APBA3, APEX1, APLP1, APOL2, APOLD1, APOO, APPL2, AQP3, AQR, ARAF, ARAP1, ARF1, ARF4, ARFGEF2, ARFIP2, ARHGAP28, ARHGAP32, ARHGAP4, ARHGAP45, ARHGDIG, ARHGEF1, ARHGEF12, ARHGEF16, ARHGEF2,
ARHGEF6, ARHGEF7, ARID1A, ARID1B, ARID2, ARID3A, ARID4A, ARID4B, ARID5B, ARIH1, ARIH2, ARK2N, ARL2, ARL2-SNX15, ARL4A, ARL5A, ARL6, ARL6IP1, ARMC1, ARMH4, ARNT, ARPC1A, ARPC2, ARPC4, ARPC5,
ARRB2, ARRDC1, ARRDC2, ARRDC3, ARRDC4, ARSA, ARV1, ASAP1, ASB1, ASB13, ASB3, ASB8, ASDURF, ASGR2, ASH1L, ASIC1, ASIC4, ASMTL, ASNSD1, ASPG, ASPNAT, ASPSCR1, ASXL2, ATAD2, ATAD3B,
ATAD5, ATAT1, ATF3, ATF5, ATF6, ATF6B, ATF7IP, ATG101, ATG14, ATG16L1, ATG16L2, ATG3, ATG5, ATG7, ATG9A, ATL2, ATMIN, ATN1, ATOSA, ATOSB, ATP13A1, ATP13A4, ATP1B1, ATP1B2, ATP2B4,
ATP5F1A, ATP5IF1, ATP5MC2, ATP5MK, ATP5PF, ATP5PO, ATP6V0A1, ATP6V0D1, ATP6V0E1, ATP6V0E2, ATP6V1B2, ATP6V1D, ATP6V1F, ATP6V1G2, ATP6V1G2-DDX39B, ATP9A, ATPAF2, ATPSCKMT, ATRAID, ATRIP, ATXN1, ATXN10, ATXN1L, ATXN2, ATXN7L1,
AUH, AURKA, AURKAIP1, AVPR2, AXIN2, B3GAT3, B4GALT6, B4GAT1, B9D1, BABAM1, BABAM2, BACE2, BACH1, BACH2, BAG1, BAG6, BAHCC1, BANF1, BAP1, BASP1, BAZ2A, BAZ2B, BBC3, BBIP1, BBS1,
BBS12, BBS4, BBS9, BCAR3, BCAS2, BCAS3, BCCIP, BCKDHA, BCL2L11, BCL6, BCL7B, BCL7C, BCL9, BCLAF1, BDP1, BET1, BET1L, BEX2, BEX4, BIK, BIN1, BIRC3, BLM, BLOC1S3, BLOC1S5,
BLOC1S5-TXNDC5, BLTP1, BLVRB, BLZF1, BMAL1, BMF, BMP4, BMPR1B, BMS1, BNIP1, BNIP3L, BOD1, BOD1L1, BOLA1, BOP1, BORCS6, BORCS7, BORCS7-ASMT, BPGM, BPNT1, BPTF, BRAP, BRAT1, BRCA1, BRD10,
BRD3, BRD8, BRD9, BRF1, BRF2, BROX, BRSK1, BRWD1, BSDC1, BTAF1, BTBD2, BTBD8, BTD, BTF3, BTF3L4, BTG1, BTK, BTRC, BUB1B, BUD23, BYSL, BZW2, C10orf143, C12orf43, C12orf57,
C12orf76, C17orf75, C18orf21, C18orf32, C19orf18, C19orf25, C19orf47, C19orf53, C1D, C1orf226, C1orf74, C1QTNF1, C20orf203, C21orf58, C2CD2, C2CD5, C2orf42, C2orf92, C3, C3orf38, C3orf70, C4orf36, C5, C5AR1, C5orf15,
C5orf34, C6orf132, C6orf52, C6orf62, C6orf89, C7orf25, C8orf33, C8orf44, C8orf82, C9orf72, CAAP1, CAB39L, CABLES1, CABYR, CACNA1A, CACNA2D4, CACNB1, CACNB3, CACTIN, CACUL1, CACYBP, CAD, CADM1, CADM4, CADPS2,
CAGE1, CALCOCO1, CALCOCO2, CALCRL, CALD1, CALHM5, CALM1, CALM2, CALM3, CALN1, CALR, CAMLG, CAMTA1, CAND1, CANX, CAPZA1, CAPZA2, CARD10, CARD8, CARF, CARS1, CARS2, CASKIN2, CASP1, CASP7,
CASP8, CASP9, CASTOR3P, CAT, CATSPERD, CAV2, CBFA2T2, CBLB, CBLL1, CBX3, CBX5, CCAR2, CCDC107, CCDC112, CCDC121, CCDC124, CCDC142, CCDC146, CCDC159, CCDC163, CCDC167, CCDC171, CCDC174, CCDC187, CCDC191,
CCDC192, CCDC25, CCDC28A, CCDC28A-AS1, CCDC30, CCDC32, CCDC39, CCDC40, CCDC47, CCDC57, CCDC59, CCDC66, CCDC77, CCDC78, CCDC86, CCDC9, CCDC90B, CCDC91, CCDC97, CCL15, CCL15-CCL14, CCL3L1, CCM2, CCNA2, CCNC,
CCND3, CCNDBP1, CCNE1, CCNE2, CCNG2, CCNJL, CCNK, CCNL1, CCNT1, CCNYL1, CCPG1, CCT3, CCT4, CCT5, CCT6A, CCT6B, CCT7, CCT8, CD164, CD2BP2, CD5, CD55, CD68, CDC123, CDC14A,
CDC23, CDC25B, CDC25C, CDC26, CDC27, CDC37L1, CDC40, CDC42SE1, CDC50A, CDC6, CDCA3, CDCA4, CDCA5, CDCA7L, CDCA8, CDH1, CDH24, CDIPT, CDK11A, CDK11B, CDK12, CDK13, CDK14, CDK17, CDK19,
CDK2AP2, CDK3, CDK4, CDK5, CDK5RAP1, CDK5RAP2, CDK5RAP3, CDK7, CDKL1, CDKL3, CDKN1C, CDKN2AIP, CDKN2B, CDKN2C, CDR2, CDV3, CECR2, CELF1, CELF4, CEMP1, CENPF, CENPK, CENPQ, CENPS, CENPS-CORT,
CENPU, CEP120, CEP128, CEP162, CEP164, CEP170, CEP250, CEP350, CEP44, CEP55, CEP57L1, CEP70, CEP72, CEP76, CEP78, CEP89, CEP95, CEPT1, CERK, CFAP126, CFAP20, CFAP298, CFAP298-TCP10L, CFAP36, CFAP410,
CFAP43, CFAP46, CFAP54, CFAP61, CFAP70, CFAP96, CFAP97, CFB, CFDP1, CFL1, CGGBP1, CGREF1, CHAF1A, CHAMP1, CHCHD2, CHCHD5, CHCHD6, CHD1L, CHD2, CHD8, CHD9, CHIC1, CHIC2, CHLSN, CHM,
CHMP1B, CHMP2A, CHMP4A, CHMP4B, CHMP5, CHMP7, CHRDL2, CHRM1, CHRNE, CHST12, CHST14, CHSY1, CHTOP, CIAO2A, CIART, CIB4, CIC, CIP2A, CIRSR, CITED2, CKAP2, CKAP2L, CKS1B, CKS2, CLASP1,
CLASRP, CLCN3, CLCN7, CLEC16A, CLIC1, CLIC4, CLIP1, CLK1, CLK2, CLNS1A, CLP1, CLPB, CLPX, CLTC, CLTCL1, CLUL1, CLYBL, CMC4, CMIP, CMSS1, CNBP, CNGB1, CNIH3, CNKSR1, CNN1,
CNN2, CNNM2, CNNM3, CNOT1, CNOT10, CNOT11, CNOT2, CNOT3, CNPY1, CNPY2, CNST, CNTRL, COA1, COA4, COA6, COASY, COG2, COG3, COG4, COG5, COG8, COL12A1, COL14A1, COL5A1, COMMD1,
COMMD10, COMMD3, COMMD3-BMI1, COMMD7, COMMD8, COMMD9, COPE, COPG1, COPS2, COPS3, COPS4, COPS5, COPS7A, COPS7B, COPS8, COPZ1, COQ10A, COQ10B, COQ4, COQ7, COQ8A, CORO7, COX14, COX15, COX16,
COX18, COX7A2L, COX7C, COX8A, CPAMD8, CPD, CPEB4, CPLANE1, CPLX1, CPNE1, CPNE7, CPS1, CPSF1, CPSF2, CPSF6, CRACD, CRADD, CRAMP1, CRAT, CRBN, CREB3L4, CREBL2, CREBRF, CRELD1, CREM,
CRIM1, CRIPT, CRMP1, CRNKL1, CRTC2, CRTC3, CRY2, CRYZ, CSAD, CSDE1, CSF2RA, CSF2RB, CSNK1G3, CSNK2A1, CSNK2B, CSPP1, CSRNP3, CSTF1, CSTF2T, CSTF3, CSTPP1, CTBP2, CTC1, CTDP1, CTDSP2,
CTH, CTNNAL1, CTPS1, CTSD, CTTN, CTU2, CUL2, CUL4B, CUL5, CUL9, CUTA, CUTC, CWC25, CWC27, CWF19L1, CWF19L2, CXorf58, CYB561D1, CYB561D2, CYB5B, CYB5D1, CYB5D2, CYB5R5, CYC1, CYCS,
CYLD, CYP19A1, CYP2R1, CYP4F8, CYTH1, CYTH2, DAAM1, DAB1, DACH1, DACT3, DAD1, DAPK3, DAXX, DAZAP2, DBF4, DBN1, DBNL, DBP, DBR1, DCAF11, DCAF6, DCAF8, DCDC2, DCLRE1B, DCP2,
DCPH1, DCST2, DCTN2, DCTN6, DDB1, DDIT4, DDR1, DDX10, DDX17, DDX18, DDX19A, DDX19B, DDX23, DDX27, DDX28, DDX39B, DDX41, DDX42, DDX46, DDX49, DDX5, DDX50, DDX51, DDX54, DDX59,
DEDD2, DEK, DEMA1, DENND1B, DENND2C, DENND5A, DENND5B, DENR, DEPP1, DEPTOR, DERL3, DESI1, DESI2, DET1, DEXI, DFFA, DGKA, DGKD, DHDDS, DHODH, DHPS, DHRS1, DHRS13, DHRS7B, DHTKD1,
DHX33, DHX36, DHX37, DHX40, DHX8, DIS3, DISC1, DISP1, DLC1, DLEU1, DLG1, DLG4, DMAP1, DMGDH, DNAAF1, DNAAF10, DNAAF19, DNAAF3, DNAI7, DNAJA2, DNAJA3, DNAJB12, DNAJB4, DNAJB6, DNAJB8,
DNAJB9, DNAJC1, DNAJC11, DNAJC12, DNAJC16, DNAJC17, DNAJC2, DNAJC25, DNAJC25-GNG10, DNAJC27, DNAJC30, DNAJC5B, DNAJC6, DNAL4, DNLZ, DNM1, DNM2, DNMT1, DNTTIP1, DOC2A, DOCK4, DOCK9, DORIP1, DPF2, DPH1,
DPH2, DPH3, DPH5, DPH7, DPM1, DPM3, DPP8, DPP9, DPY19L2, DPY19L3, DRAM2, DRC3, DRC8, DRD3, DRG2, DSE, DST, DSTYK, DTD1, DTNBP1, DUS2, DUS3L, DUS4L, DUSP10, DUSP11,
DUSP19, DUSP4, DUSP6, DVL1, DVL2, DXO, DYNC1I2, DYNC2I1, DYNC2I2, DYNC2LI1, DYNLL1, DYNLRB2, DYNLT2, DYRK1B, DYRK4, DZIP1L, DZIP3, E2F4, EAPP, EARS2, EBP, ECE2, ECH1, ECHDC1, ECI1,
ECSIT, ECT2, EDA2R, EDEM2, EDRF1, EED, EEF1AKMT3, EEF1AKMT4, EEF1AKMT4-ECE2, EEF1D, EFCAB11, EFCAB14, EFCAB7, EFEMP2, EFHC1, EFNA1, EFNA3, EFTUD2, EGFLAM, EGLN1, EGLN2, EGR2, EGR3, EHBP1, EHD2,
EHHADH, EHMT1, EID2B, EIF1, EIF1AD, EIF2A, EIF2AK3, EIF2B1, EIF2B3, EIF2B5, EIF2S1, EIF2S2, EIF2S3, EIF3D, EIF3E, EIF3F, EIF3G, EIF3K, EIF4A1, EIF4A3, EIF4B, EIF4E3, EIF4G1, EIF4G2, EIF5,
EIF5A, EIF5B, EIF6, EIPR1, ELAC2, ELAVL2, ELAVL3, ELF1, ELF2, ELK1, ELK4, ELL, ELL2, ELL3, ELMOD3, ELOC, EMC1, EMC3, EMC4, EMC7, EME1, EMG1, EML2, EML3, EMX2,
ENAH, ENC1, ENOSF1, ENOX2, ENSA, ENTPD2, ENTPD6, EOLA1, EOLA2, EP400, EP400P1, EPB41, EPB41L4A, EPB41L4B, EPC2, EPHB3, EPM2AIP1, EPRS1, ERAL1, ERAP1, ERC1, ERCC2, ERCC5, ERGIC2, ERI1,
ERI2, ERICH1, ERLEC1, ERMARD, ERO1B, ERP29, ERP44, ERRFI1, ESCO1, ESCO2, ESPNL, ESR2, ESRP2, ESRRG, ESS2, ESYT1, ETF1, ETFRF1, ETS1, ETV1, ETV5, EVI5L, EVPLL, EXO1, EXOC1,
EXOC3, EXOC3L1, EXOC4, EXOC6B, EXOC7, EXOC8, EXOSC1, EXOSC2, EXOSC3, EXOSC4, EXOSC5, EXOSC9, EXPH5, EXT1, EXTL2, EXTL3, EYA3, EYA4, EZH1, F8, FAAP24, FADD, FADS6, FAF1, FAF2,
FAM114A2, FAM117A, FAM120A, FAM120AOS, FAM131C, FAM135A, FAM13A, FAM161A, FAM168A, FAM174C, FAM187A, FAM216A, FAM217B, FAM220A, FAM222B, FAM228B, FAM229B, FAM234A, FAM32A, FAM43A, FAM50B, FAM53C, FAM76A, FAM89B, FAM8A1,
FANCA, FANCD2, FANCI, FANCM, FARP2, FARSA, FASTKD1, FASTKD4, FASTKD5, FAT3, FAU, FBF1, FBL, FBLN1, FBLN5, FBXL12, FBXL19, FBXL20, FBXL6, FBXL8, FBXL9P, FBXO16, FBXO25, FBXO28, FBXO31,
FBXO32, FBXO36, FBXO38, FBXO41, FBXO45, FBXO8, FBXW8, FBXW9, FCHO2, FCHSD2, FCMR, FCRLB, FDFT1, FDPS, FDX2, FDXR, FEM1A, FERRY3, FGD2, FGF9, FGFBP3, FH, FHL2, FIG4, FILIP1,
FITM2, FIZ1, FKBP14, FKBP1A, FKBP3, FLAD1, FLOT1, FLRT3, FLVCR1, FLYWCH1, FMC1, FMR1, FN3KRP, FNBP4, FNDC3B, FNIP2, FOCAD, FOXA1, FOXB1, FOXD3, FOXH1, FOXJ3, FOXK1, FOXK2, FOXO3,
FOXO4, FOXP1, FOXP2, FRA10AC1, FRAT1, FRAT2, FREM2, FRG1, FRMD4B, FRS2, FRS3, FRYL, FSAF1, FSCN1, FSD2, FTCD, FTO, FTSJ3, FUBP1, FUNDC2, FUS, FUZ, FYN, FZD4, FZD8,
FZR1, G2E3, G3BP1, G6PC3, GABARAP, GABARAPL1, GABPA, GABPB2, GADD45G, GAK, GALE, GALK2, GALNS, GALNT12, GANC, GAPVD1, GAR1, GAREM1, GARNL3, GARRE1, GART, GAS1, GATA6, GATAD2B, GATB,
GATC, GATM, GBA1, GCC1, GCC2, GCGR, GCHFR, GDAP2, GDF5, GEM, GEMIN6, GEMIN8, GET1, GET3, GET4, GFAP, GFI1B, GFM2, GFOD1, GFUS, GGA1, GGA2, GGA3, GGACT, GGNBP2,
GGPS1, GHITM, GID4, GIN1, GINS3, GIPR, GIT1, GLA, GLCE, GLI2, GLI3, GLIS2, GLMN, GLMP, GLO1, GLOD4, GLRX5, GLTP, GLYR1, GMCL1, GMDS, GMNN, GMPR2, GNA12, GNA15,
GNAI2, GNAL, GNAS, GNB1, GNB1L, GNB5, GNL1, GNLY, GNPAT, GNPTG, GOLGA5, GOLGA8B, GOLGB1, GOLM2, GOLPH3, GOLPH3L, GOLT1B, GON4L, GOPC, GORASP2, GOSR1, GOSR2, GPALPP1, GPAM, GPANK1,
GPAT4, GPATCH11, GPATCH3, GPBP1L1, GPC4, GPI, GPKOW, GPLD1, GPN1, GPN3, GPR137, GPR146, GPR155, GPR160, GPR161, GPR3, GPR35, GPRC5C, GRB10, GREB1L, GRIFIN, GRK1, GRK4, GRK6, GRN,
GRPEL2, GRWD1, GSDMD, GSE1, GSPT1, GSTCD, GSTM3, GTF2A1, GTF2B, GTF2H1, GTF2H3, GTF2H4, GTF3C2, GTF3C3, GTF3C5, GTPBP1, GTPBP10, GTPBP2, GTPBP3, GUCD1, GUK1, GUSB, GYG2, GYS1, GZF1,
H1-10, H2AC11, H2AC20, H2AC25, H2AC4, H2AC6, H2AC7, H2AZ2, H2BC11, H2BC13, H2BC15, H2BC21, H2BC26, H2BC4, H2BC5, H3-3A, H3C1, H4C1, HABP4, HACE1, HACL1, HADH, HAGH, HAPLN2, HAUS1,
HAUS4, HAUS5, HBP1, HCFC1, HCFC1R1, HDAC11, HDAC5, HDAC6, HDAC7, HDAC8, HDGF, HDGFL2, HDHD5, HEATR1, HEATR5B, HECA, HECTD1, HECTD3, HECTD4, HECW2, HELB, HELLS, HELQ, HEMGN, HERC3,
HERC5, HERPUD1, HES1, HEXA, HEXD, HEXIM1, HEXIM2, HEY2, HGH1, HIBADH, HID1, HIF1A, HIGD2A, HIGD2B, HIKESHI, HINFP, HINT1, HINT3, HIPK1, HIRA, HIRIP3, HIVEP1, HM13, HMBOX1, HMGA2,
HMGB1, HMGB2, HMGCR, HMGN5, HMGXB4, HMOX1, HNRNPA1, HNRNPA2B1, HNRNPF, HNRNPH1, HNRNPH2, HNRNPL, HNRNPU, HNRNPUL1, HOMER1, HOOK2, HOXA1, HOXA13, HOXA3, HOXA5, HOXA9, HOXB2, HOXB3, HOXB6, HOXB8,
HOXC10, HOXC11, HOXC4, HOXC5, HOXC9, HOXD1, HOXD11, HOXD8, HP1BP3, HPCAL1, HPGD, HPS4, HPS5, HPS6, HROB, HSBP1, HSD11B1L, HSF1, HSP90AA1, HSP90AB1, HSP90B1, HSPA1A, HSPA1B, HSPA4L, HSPA8,
HSPA9, HSPBAP1, HSPBP1, HSPG2, HTD2, HTR5A, HTT, HYAL3, HYCC2, HYI, HYPK, IARS1, IARS2, IBA57, ICAM5, ICE2, ICMT, ID2, IDH1, IDH3B, IDI1, IFNAR1, IFRD1, IFT122, IFT140,
IFT172, IFT20, IFT56, IFT74, IFTAP, IGF1R, IGF2R, IGFLR1, IGHMBP2, IGSF3, IK, IKZF5, IL21R, IL24, IL4I1, IL5RA, ILF3, IMP4, IMPACT, IMPDH2, INF2, ING1, ING3, ING4, INKA1,
INO80B, INO80B-WBP1, INO80E, INPP5B, INPP5K, INSIG2, INSR, INTS1, INTS12, INTS3, INTS4, INTS9, INTU, INVS, IP6K1, IP6K2, IPO11, IPO13, IPO4, IPO7, IPO8, IQCK, IQGAP1, IQGAP2, IRAG1,
IRAK1BP1, IRAK4, IREB2, IRF2BPL, IRF9, IRGQ, IRS2, ISCA1, ISG20, ISG20L2, ISL2, ISLR2, IST1, ISY1, ISYNA1, ITFG2, ITGA3, ITGA5, ITGB1, ITGB2, ITGB5, ITLN2, ITPA, ITPR1, JARID2,
JCAD, JMJD1C, JMY, JOSD1, JPH2, JRK, JTB, JUNB, JUND, JUP, KAAG1, KANSL1, KANSL3, KARS1, KAT5, KAT6B, KAT7, KAT8, KATNA1, KATNB1, KAZN, KBTBD3, KBTBD6, KCNAB2, KCNC3,
KCNJ12, KCNK1, KCNN4, KCNQ2, KCTD10, KCTD14, KCTD2, KCTD3, KCTD5, KDM2B, KDM4A, KDM4B, KDM5A, KDM5B, KDM6A, KDM8, KDSR, KEAP1, KGD4, KHDC4, KHSRP, KIAA0319, KIAA0319L, KIAA0408, KIAA0586,
KIAA1143, KIAA1191, KIAA1217, KIAA1958, KIF15, KIF20A, KIF2A, KIF9, KIFBP, KIFC1, KIFC2, KIFC3, KIZ, KLC4, KLF13, KLF5, KLHDC10, KLHDC2, KLHDC3, KLHDC4, KLHL17, KLHL18, KLHL20, KLHL22, KLHL24,
KLHL35, KLLN, KLRC4-KLRK1, KMT2A, KMT2D, KMT5C, KNL1, KNOP1, KNSTRN, KPNA3, KPNA5, KPNA6, KPNB1, KPTN, KRABD2, KRAS, KREMEN1, KRI1, KRR1, KRT7, KRT8, KRT86, KRTCAP2, KSR1, KYAT1,
LAMA4, LAMTOR2, LAMTOR5, LANCL2, LARP1, LARP4, LARP4B, LARP7, LARS1, LARS2, LAS1L, LCNL1, LCORL, LDHA, LDLR, LEF1, LENG1, LEO1, LETM2, LETMD1, LGALS8, LGI4, LIAS, LIAT1, LIMA1,
LIN37, LIN52, LIN54, LIN9, LINC03040, LIPH, LIPT1, LIX1L, LMNA, LMNB2, LMNTD1, LMO7, LMTK2, LMTK3, LNP1, LNPEP, LOC441493, LONP1, LPCAT1, LPIN1, LPXN, LRFN4, LRIG3, LRP1, LRP10,
LRP2BP, LRP3, LRPPRC, LRRC27, LRRC28, LRRC37B, LRRC40, LRRC41, LRRC47, LRRC49, LRRC59, LRRC8A, LRRC8D, LRRD1, LRSAM1, LSG1, LSM11, LSM14A, LSM5, LSM6, LSM7, LSR, LSS, LTA4H, LTBP3,
LTBR, LTK, LTN1, LUC7L3, LYPD1, LYPLAL1, LYRM4, LYRM7, LYSMD1, LZTFL1, LZTS2, MACROD1, MACROH2A1, MAD2L1BP, MADCAM1, MAF, MAF1, MAGOH, MAGOHB, MAGT1, MAK, MAK16, MAML3, MAN1B1, MAN2A2,
MAP1LC3B, MAP2K1, MAP2K3, MAP2K5, MAP2K7, MAP3K11, MAP3K12, MAP3K13, MAP3K7, MAP4K1, MAP4K4, MAPK1, MAPK4, MAPK6, MAPK8IP3, MAPRE2, MARCHF10, MARCHF8, MARK1, MARK2, MARK3, MARS2, MAST1, MAST2, MASTL,
MAT2A, MATN4, MATR3, MAU2, MAX, MAZ, MB, MB21D2, MBD1, MBD4, MBNL1, MBOAT7, MBTD1, MBTPS1, MBTPS2, MCC, MCCC2, MCEE, MCF2L, MCM2, MCM3, MCM4, MCM7, MCM8, MCMBP,
MCOLN1, MCRIP2, MCRS1, MDC1, MDH1, MDM2, MDP1, ME3, MEA1, MEAF6, MECR, MED11, MED16, MED17, MED20, MED21, MED22, MED25, MED27, MED28, MED29, MED30, MED6, MEF2A, MEF2D,
MEGF6, MEIS1, MEIS2, MET, METAP2, METRNL, METTL1, METTL13, METTL15, METTL17, METTL23, METTL25, METTL25B, METTL26, METTL3, METTL4, MFAP3, MFN2, MFNG, MFSD11, MFSD6, MFSD8, MGLL, MGME1, MGRN1,
MICAL2, MICALL2, MICU1, MIEF1, MIER1, MIGA1, MINDY1, MIPEP, MITD1, MITF, MKLN1, MKRN1, MKS1, MLF2, MLH1, MLKL, MLLT3, MLX, MLYCD, MMACHC, MMADHC, MMS22L, MMUT, MN1, MNT,
MOCS3, MOK, MON1B, MORC2, MOSPD3, MPC2, MPDU1, MPHOSPH10, MPHOSPH6, MPHOSPH9, MPI, MPP7, MPPE1, MPV17L2, MPZL3, MRM3, MRNIP, MROH1, MROH6, MRPL11, MRPL17, MRPL18, MRPL19, MRPL2, MRPL20,
MRPL21, MRPL24, MRPL27, MRPL3, MRPL30, MRPL33, MRPL34, MRPL37, MRPL39, MRPL40, MRPL41, MRPL43, MRPL44, MRPL47, MRPL49, MRPL50, MRPL51, MRPL54, MRPL55, MRPS12, MRPS14, MRPS17, MRPS18B, MRPS18C, MRPS21,
MRPS22, MRPS23, MRPS25, MRPS31, MRRF, MRS2, MRTO4, MS4A18, MS4A8, MSANTD3, MSH5, MSL2, MSL3, MSTO1, MT-ND1, MT-ND4, MT2A, MTAP, MTCH1, MTCP1, MTERF2, MTERF3, MTF2, MTG2, MTHFD2L
